Gene list: NUAK2
Species: Homo sapiens
Database: Enrichr library BioPlex 2017
Set type: proteins that physically interact with the named protein or belong to its complex
Resource: http://bioplex.hms.harvard.edu/

Genes (12):
LZTR1 AHCYL2 BTRC DCAF5 MARK3 FBXW11 HSP90AB3P USP7 UBXN7 MARK2 FLNC PPP1R12A
